Organism: Homo sapiens
Source: HGNC gene groups

Members (7):
XRCC2, RAD51C, RAD51, SWSAP1, RAD51B, XRCC3, RAD51D

Gene group: RAD51 paralogs (RAD51)
References: PMID:30551670, PMID:34311385.
Identifier: HGNC group 3656
